GO term: iron-sulfur cluster chaperone activity
Species: Gallus gallus
Database: Gene Ontology annotations
Description: Binding to an iron-sulfur cluster and delivering it to an acceptor molecule.
Identifier: GO:0140132
Synonyms: iron-sulfur cluster carrier activity
Parent terms: is a metallochaperone activity
Aspect: molecular function
Evidence codes: IEA electronic annotation

Genes annotated directly (2):
- GLRX3 (glutaredoxin 3): enables, IEA
- ISCU (iron-sulfur cluster assembly enzyme): enables, IEA
